microRNA set: mir-2985
Organism: Rattus norvegicus
Source: miEAA, miRBase Family precursor

microRNAs (1):
- rno-mir-2985
